Curated Gene Ontology annotations of one organism
Evidence codes: IDA direct assay

alcohol dehydrogenase (NAD+) activity (molecular function, GO:0004022)
- ADH (Alcohol dehydrogenase): enables, IDA PMID:20194815

Organism: Bactrocera oleae
